microRNA set: SLC35D2
Species: Homo sapiens
Database: miEAA, NPInter mature

microRNAs (48):
hsa-miR-106a-3p, hsa-miR-126-3p, hsa-miR-151a-3p, hsa-miR-18a-3p, hsa-miR-18b-3p, hsa-miR-193a-3p, hsa-miR-193b-3p, hsa-miR-196a-3p, hsa-miR-196b-3p, hsa-miR-202-3p, hsa-miR-2115-3p, hsa-miR-2117, hsa-miR-221-3p, hsa-miR-29b-2-5p, hsa-miR-29c-3p, hsa-miR-3128, hsa-miR-328-3p, hsa-miR-34a-3p, hsa-miR-34b-3p, hsa-miR-34c-3p, hsa-miR-383-5p, hsa-miR-4458, hsa-miR-448, hsa-miR-449a, hsa-miR-449b-3p,
hsa-miR-449c-3p, hsa-miR-4500, hsa-miR-452-3p, hsa-miR-511-5p, hsa-miR-520f-3p, hsa-miR-526b-3p, hsa-miR-548a-5p, hsa-miR-548b-3p, hsa-miR-548g-3p, hsa-miR-548i, hsa-miR-548u, hsa-miR-548w, hsa-miR-590-3p, hsa-miR-622, hsa-miR-624-3p, hsa-miR-641, hsa-miR-654-3p, hsa-miR-7-1-3p, hsa-miR-7-2-3p, hsa-miR-802, hsa-miR-885-3p, hsa-miR-892b, hsa-miR-98-5p
